Organism: Macaca mulatta
Source: Gene Ontology annotations
Aspect: biological process
Evidence codes: IEA electronic annotation

Genes annotated directly (1):
- SLC17A8 (solute carrier family 17 member 8): involved in, IEA

GO term: positive regulation of glutamate uptake involved in transmission of nerve impulse
Any process that activates, maintains or increases the frequency, rate or extent of the directed movement of L-glutamate into a neuron or glial cell.
Identifier: GO:0051951
Synonyms: positive regulation of glutamate reuptake; positive regulation of glutamate uptake involved in conduction of nerve impulse; up regulation of glutamate uptake during transmission of nerve impulse; up-regulation of glutamate uptake during transmission of nerve impulse; upregulation of glutamate uptake during transmission of nerve impulse
Parent terms: is a positive regulation of L-glutamate import across plasma membrane; is a positive regulation of neurotransmitter uptake; is a regulation of glutamate uptake involved in transmission of nerve impulse
Regulates: positively regulates glutamate reuptake
